Organism: Drosophila melanogaster
Source: FlyEnrichr library GO Biological Process 2018
Set type: genes annotated to a Gene Ontology biological process

Genes (71):
- Ank2 (Ankyrin 2)
- Arr2 (Arrestin 2)
- ato (atonal)
- Atpalpha (Na pump alpha subunit)
- Bmcp (bmcp)
- btv (beethoven)
- bw (brown)
- Cam (Calmodulin)
- CAP (CAP)
- Cdc42 (Cell division cycle 42)
- CG14636 (uncharacterized protein)
- CG5921 (uncharacterized protein)
- CG8086 (uncharacterized protein)
- CG9313 (uncharacterized protein)
- ck (crinkled)
- ClC-b (Chloride channel-b)
- ct (cut)
- DCX-EMAP (Doublecortin-domain-containing echinoderm-microtubule-associated protein)
- Dhc1 (Dynein heavy chain 1)
- Dhc36C (Dynein heavy chain at 36C)
- Dhc93AB (Dynein heavy chain at 93AB)
- dia (diaphanous)
- Dnaaf4 (Dynein axonemal assembly factor 4)
- Dnaaf5 (Dynein axonemal assembly factor 5)
- Dnai2 (dynein, axonemal, intermediate chain 2)
- dysc (dyschronic)
- Eb1 (Eb1)
- f (forked)
- Fitm (Fat storage inducing transmembrane protein)
- gl (glass)
- iav (inactive)
- inaD (inactivation no afterpotential D)
- INPP5E (Inositol polyphosphate 5-phosphatase E)
- Ir75a (Ionotropic receptor 75a)
- Kap3 (Kinesin associated protein 3)
- Klp64D (Kinesin-like protein at 64D)
- ktub (king tubby)
- mri (mrityu)
- na (narrow abdomen)
- Nmdar1 (NMDA receptor 1)
- Nmdar2 (NMDA receptor 2)
- nompA (no mechanoreceptor potential A)
- nompB (no mechanoreceptor potential B)
- nompC (no mechanoreceptor potential C)
- nrv2 (nervana 2)
- nrv3 (nervana 3)
- pain (painless)
- Plp (Pericentrin-like protein)
- Rac1 (Rac1)
- rdgA (retinal degeneration A)
- rempA (reduced mechanoreceptor potential A)
- Rfx (Rfx)
- Rh5 (Rhodopsin 5)
- Rh6 (Rhodopsin 6)
- Root (Rootletin)
- rpk (ripped pocket)
- salm (spalt major)
- salr (spalt-related)
- sei (seizure)
- sosie (sosie)
- stops (slow termination of phototransduction)
- stum (stumble)
- tilB (touch insensitive larva B)
- tko (technical knockout)
- Tmhs (Tetraspan membrane protein in hair cell stereocilia)
- tous (testes of unusual size)
- trp (transient receptor potential)
- trpl (transient receptor potential-like)
- unc (uncoordinated)
- wtrw (water witch)
- Zmynd10 (Zinc finger MYND-type containing 10)

Set: sensory perception of mechanical stimulus (GO:0050954)
